Phenotype: Elevated urinary N-carbamoyl-beta-alanine level
Species: Homo sapiens
Database: Human Phenotype Ontology gene annotations
Description: The amount of N-carbamoyl-beta-alanine present in urine, when adjusted for urine concentration, is above the upper limit of normal.
Identifier: HP:6000279
Parent terms: is a Increased urinary non-proteinogenic amino acid level

Genes with this phenotype in their diseases (1):
- UPB1 (beta-ureidopropionase 1): Beta-ureidopropionase deficiency (ORPHA:65287, frequent)
